microRNA set: mir-581
Organism: Homo sapiens
Source: miEAA, miRBase Family precursor

microRNAs (1):
- hsa-mir-581
